Organism: Mus musculus
Source: Enrichr library MGI Mammalian Phenotype 2017
Set type: genes associated with a phenotype

Genes (227):
Ncoa6, Slc6a6, Arhgdia, Large1, Drd2, Npm2, Acsl4, Zfx, Cpeb3, Inhbb, Chrna7, Per2, Usp1, Krt8, Airn, Mir126a, Lgr4, Tsx, Acvr2a, Nrarp, Slc11a2, Kmt2c, Tbx6, Numbl, Hoxa10,
Oas1b, Eif4h, Ube3a, Dido1, Agtpbp1, Zscan10, Kitl, Pttg1, Hmx3, Nhlh2, Tcl1, Slc13a1, Cacna1a, Foxl2, Tns1, Atp7b, Sox3, Aspm, Ubr2, Dmbx1, Nfia, Kmt2a, Fus, Csf1, Pdgfb,
Lpp, Hmmr, Ap3d1, CSHL1, Gnrhr, Foxo3, Sp4, Fst, Nacc1, Rspo2, Dppa3, Lcn2, Foxn1, Pcsk2, Myc, Slc35c1, Gabbr1, Rspo1, Nos3, Pla2g4a, Apaf1, Cd9, Grm1, Ptx3, H3f3a,
Clic4, Pax6, Sirt1, Cdc20, Top3b, Per1, Nsmf, Kmt2e, Zp1, Gja1, Fancc, Slc7a7, Adcyap1, Cdc14b, Dmd, Scd1, Fmn2, Ahr, Chd7, Dcn, Dppa4, Astl, Insl5, Fancg, Ercc2,
Lepr, Slc30a1, Kcnj6, Hsf2, Mgat2, Wnt3a, Sulf2, Abca2, Nek1, Gtf2i, Tac2, Thra, Nr5a2, Por, Tmprss6, Abca1, Bcl2l1, Cenpb, Flna, Otc, Sox17, Kmt2b, Spta1, Hsd17b1, Ptgs2,
Wwtr1, Sfrp4, Ank, Adamts1, Fgfr3, Tacr3, Fzd1, Fanca, Sod1, Ikbkg, Slc12a2, Ambp, Terc, Camk4, Timp1, Mbtps1, Ptger2, Cdk6, Pcsk4, Plg, Lmna, Ncoa2, Akap1, Sh2b1, Edaradd,
Foxa2, Sycp2, Pi4k2a, Itgb3, Alx3, Herc2, Il11ra1, Sult1e1, THUMPD3-AS1, Polg, Clcn1, Rad23b, Tgif1, Tex19.1, Grid2, Gata5, Kif18a, Mos, Sycp2l, Tshr, KHDC3L, Pank2, Vdr, F13a1, Rora,
Pde4d, Nr2e1, Irs2, Dmc1, Rxfp1, Bmp4, Cask, Chst10, Asph, Abcb4, Fshr, Plcb1, Nkx2-2, Tiparp, Adcyap1r1, Cables1, Zbtb7b, Smarcad1, H3f3b, Lin28a, Rad50, Tbx3, Gpr3, Kdm5b, Cftr,
Bmp15, Sycp3, Ovol1, Mark2, Sat1, Reln, Esr2, Wdr48, Celf1, Nr2f2, Adcy3, Pin1, Safb, Postn, Pomgnt1, Lbr, Igf2r, Nos1, SIAH1, Nr1d1, Rad21l, E2f4, Prkce, Sirt6, Tyrp1,
Kit, Cacna2d2

Set: MP:0001923 reduced female fertility
